GO term: response to growth hormone
Species: Bos taurus
Database: Gene Ontology annotations
Description: Any process that results in a change in state or activity of a cell or an organism (in terms of movement, secretion, enzyme production, gene expression, etc.) as a result of a growth hormone stimulus. Growth hormone is a peptide hormone that binds to the growth hormone receptor and stimulates growth.
Identifier: GO:0060416
Synonyms: response to growth hormone stimulus
Parent terms: is a response to peptide hormone
Child terms with annotated genes: cellular response to growth hormone stimulus (13)
Aspect: biological process
Evidence codes: IDA direct assay; IEA electronic annotation

Genes annotated directly (7):
- AKT1 (AKT serine/threonine kinase 1): involved in, IDA (occurs in epithelium of mammary gland) PMID:16698222
- CSN1S1 (casein alpha s1): involved in, IDA (occurs in mammary gland epithelial cell) PMID:16174355
- CSN1S2 (casein alpha-S2): involved in, IDA (occurs in mammary gland epithelial cell) PMID:16174355
- IGF1 (insulin like growth factor 1): involved in, IDA (happens during lactation) PMID:12018418; IDA (happens during lactation) PMID:21862090
- IGFBP5 (insulin like growth factor binding protein 5): involved in, IDA (occurs in epithelium of mammary gland) PMID:16698222
- INS (insulin): involved in, IDA PMID:12881203
- TRIM16 (tripartite motif containing 16): involved in, IEA

Further genes annotated to more specific terms (12):
- A1BG (alpha-1-B glycoprotein)
- GH1 (growth hormone 1)
- CSF2RA (colony stimulating factor 2 receptor subunit alpha)
- JAK3 (Janus kinase 3)
- STAT6 (signal transducer and activator of transcription 6)
- STAT5A (signal transducer and activator of transcription 5A)
- STAT5B (signal transducer and activator of transcription 5B)
- TYK2 (tyrosine kinase 2)
- JAK1 (Janus kinase 1)
- STAT3 (signal transducer and activator of transcription 3)
- GHR (growth hormone receptor)
- JAK2 (Janus kinase 2)
